Organism: Drosophila melanogaster
Source: FlyBase gene groups

Members (3):
- Naa30B (N(alpha)-acetyltransferase 30 B)
- Naa35 (N(alpha)-acetyltransferase 35)
- Sbat (Sabbat)

Gene group: N-terminal acetyltransferase c complex - testis-specific variant (NATC-T)
Identifier: FBgg0001827
Parent terms: subgroup of N-terminal acetyltransferase complexes (NAT-CPX)
